# trichohepatoenteric syndrome 2

Organism: Mus musculus
Source: Alliance of Genome Resources disease annotations
Evidence codes: IEA electronic annotation

A trichohepatoenteric syndrome that has material basis in homozygous or compound heterozygous mutation in the SKIV2L gene on chromosome 6p21.33.

Associated genes (1):
- Skic2 (SKI2 subunit of superkiller complex): implicated via orthology, IEA based on SKI2 (Sce), SKIC2 (Hsa)

Identifier: DOID:0111416
Synonyms: SKIC2 & SKIV2L-RELATED DISORDERS; SKIC2-RELATED CONDITION; THES2
Parent terms: is a trichohepatoenteric syndrome
